Pathway: TNFalpha
Species: Homo sapiens
Database: NetPath, ConsensusPathDB

Genes (234):
FAF1, POLR2L, EED, TRIM32, TNIP2, MAPK14, LRPPRC, TRAF6, CYBA, SYK, DPF2, ZBTB17, KCNQ1, ERBB3, RASA3, IQGAP2, PDK1, TNFRSF1A, YWHAG, PSMC3, NLRP4, FOXO1, TRADD, GRB2, KTN1,
SMPD3, JUN, NKIRAS2, TNFRSF8, PPP1R12A, IKBKE, HSP90AA1, PAPOLA, YWHAE, TNFAIP3, REL, FADD, SRC, ACTL6A, MAP3K5, POLR2H, CASP3, CUL1, PSMB5, TRAF4, PSMD7, NR2C2, TRAF3, SMARCC2, SKP1,
MAP3K2, PPP1R13L, MAP3K3, HDAC2, PRC1, PRKCZ, BIRC2, MAP2K6, RPS13, MAP3K7, PRKCA, TXNIP, FLNA, BCL7A, KPNA6, FKBP5, HDAC1, MAPK9, RPL4, SPAG9, UNC5CL, TRIB3, PDCD2, BCL3, CASP2,
HSPB1, CSNK2A1, PEG3, HSP90AB1, PTPN11, PSMC1, TIFA, RELA, BRINP1, TRAF2, RASAL2, POLR1A, RNF11, TAB2, MAPK1, EGFR, PFDN2, PPP6C, ITCH, CREB1, TXLNA, PAK1, CDK9, NSMAF, PSMD6,
SEC16A, TAX1BP1, PSMD13, CRADD, AKT1, CASP8, RACK1, PSMC2, EP300, RFFL, CASP10, TRAF1, TRPC4AP, ROMO1, RPS6KA5, TAB3, HDAC6, SMARCB1, SOS2, PIK3R1, BIRC3, STAT1, JUNB, GLB1, XIAP,
NFKB2, TNFRSF1B, COPB2, NFKBIZ, DDX3X, RPS6KB1, YWHAZ, NFKB1, PML, MAP3K14, RIPK3, MAPK3, PSMD1, RXRA, TBKBP1, MAPK8, MCC, NUPR1, BTRC, ZFAND5, GLG1, POLR1C, NCF1, RPL6, MTIF2,
TBK1, MAP4K2, PKN1, CAV1, FBL, SMARCE1, SOS1, TNF, TRAF7, AKAP8, MAP3K11, CDC37, AKT2, NFKBIE, CREBBP, POLR1E, GTF2I, YWHAQ, MCM5, USP2, CASP7, PTK2, CFLAR, FBXW7, FBXW11,
RB1, IKBKB, PSMD3, RIPK1, CCNT1, DIABLO, BAG4, RELB, CSNK2A3, STAT5A, CHUK, TRAF5, RFK, MAPKAPK2, YWHAH, SMARCA4, ELP1, NFKBIB, BID, CDC34, POLR1B, USP11, TXN, RPL8, ALPL,
POLR1D, TAB1, G3BP2, COPS3, MAP2K5, IRS1, RPL30, RNF25, MARK2, DCAF7, KPNA2, NFKBIA, KPNA3, UBE2D2, PRKCD, FANCD2, COMMD1, SMARCC1, MCM7, YWHAB, NKIRAS1, BCL2L1, PSMD12, TANK, IKBKG,
MAP3K1, DOK1, MAP3K8, UBE2I, RPS11, UBE2D3, PSMD2, SUMO1, GAB1
